NR3C1 32051336 ChIP-Seq MLEC Mouse Epithelium
Mus musculus, Enrichr library ChEA 2022

Study: PMID:32051336
Set type: target genes near binding peaks of a transcription factor in ChIP experiments
Resource: https://maayanlab.cloud/chea3/

Genes (22):
Pik3r6, Umps, Ralgps2, Fbxl20, Mab21l2, Afmid, Awat2, Elk4, Eef1b2, Ahr, Sfpq, Fzd5, Smyd3, Ywhae, Ccm2, Fbxo5, Myog, Taar5, Hnrnpu, Rasl10a, Srsf2, Shroom1
